Organism: Homo sapiens
Source: Enrichr library DisGeNET
Set type: genes associated with a disease
Resource: https://www.disgenet.org

Genes (25):
TIMM8A, GYPA, TIMM8B, MRC1, MLRL, PRRT2, TIMELESS, FHIT, PEBP4, MUTYH, ARHGEF5, HEMGN, MLH1, TIMM23, TP53, GCH1, DCAF17, SDHD, HAVCR1, MSH2, KRAS, TPI1, BRAF, CASP3, STK38

Set: MOHR-TRANEBJAERG SYNDROME
